Transcription factor: ZNF48 (zinc finger protein 48)
Species: Homo sapiens
Database: ChEA3, GTEx co-expression library
Content: the 300 genes whose expression follows the factor's most closely across GTEx samples

Co-expressed genes (300):
IRF2BP1, PELI3, MBLAC1, FAXC, C12orf43, ZNF576, RNF41, ENTREP3, ZNF142, TAF6, FIZ1, SDHAF1, AJM1, AMIGO1, ZNF74, ZNF425, CBX7, SLC45A1, POMGNT2, PGBD1, TSPYL3, CAMTA2, ZBTB45, ZNF835, GNRHR2,
MYPOP, ZNF747, RPTOR, WDR83, EID2, CENPBD2P, CBX6, GSK3A, KCNMA1, CAMK2G, TTC7B, MAZ, SARM1, SNX15, KLC2, SOBP, RPP21, ZNF696, ZNF71, GFER, SNAPC5, CIDECP1, NABP2, TMEM240, KLHL22,
KCNQ4, NEXMIF, C11orf68, ACTR1A, TERF2, ALKBH4, FBXL18, FAM168B, SPIN2B, LRFN3, SENP3, THAP11, MOAP1, CNTNAP1, UCK1, NBEA, PTCHD1, PRUNE2, POLR3F, RNPS1, BOLA3-DT, LINC02693, FBXL15, ZNF771, STUB1,
ZNF777, IRGQ, MBD5, C1orf216, ARHGEF25, CTU2, APBB1, RUNDC1, BMERB1, RNF25, TRMT61A, ZNF517, CLIP3, POP7, ACTR1B, EID2B, FAM241B, NCBP2AS2, RBFOX3, KIAA0513, ZNF174, PPP2R5B, FAM50B, RAB9B, MAPK9,
GLYR1, KCND3, SLC38A1, CACNB2, ELP3, RUSC2, ZNF510, KCNB1, ZC4H2, AP4S1, UBL4A, MRPL10, CD2BP2, BCL7B, TMEM35A, TUSC2, INPP4A, RPAP2, NUDCD3, COG1, ZNF324, DYNC1I1, ARMC8, VPS72, LINC01963,
PSPN, PI4KA, MRPS17, ZNF286B, MSANTD4, PDXP, ZNF25, CALM1, ZNF554, LSM11, SCAF1, UBALD1, GALNT17, UBE2QL1, B4GALNT1, FOXD4, ZFP1, MICAL2, BCL9, IQSEC2, MLLT1, SERGEF, DNM1, NPIPA2, PCDHAC2,
SLC8A2, STX1A, NRXN3, STX1B, DYNC1H1, PPP1R3F, AMER3, RBFOX2, SV2B, RCOR2, ZNF579, ZNF285, RPS6KL1, LPAR6, C14orf132, PRDM11, MON1A, FAM131A, UBE2L3, ZSCAN21, TSPAN14, BABAM1, TMEM25, ACTL6B, IGSF9B,
SERF1A, CKB, ZNF461, PRCC, TIMM22, SPRYD3, RIMKLA, CCDC127, ZBTB7A, ENO2, ADGRL1, BOLA1, PTPRR, CALHM1, DPP6, BSN, CDPF1, GPRIN1, ATP2B2, NPTX1, GPR162, CHCHD4, DENND1A, TMEM74, RBM34,
RTN4R, RTL6, PNCK, CCDC85C, UNC5A, AAK1, CDH22, KLHL42, PRRT1, ATP2B3, TRIM3, CHRM3, ADD2, PAK5, PPP3CB, TMEM198B, KLC1, HARS1, SVOP, UBQLN2, POU6F1, HTR5A, HERC2, ZER1, ZNF786,
DGKG, BCL7A, PRRT3, TIGD5, UQCC4, DHPS, CACNG2, ZNF382, PAK1, ZNF566, FRMD4B, TLE5, ZNF32, LYSMD1, STXBP1, RNF215, FDX2, RTN1, SV2A, MAGEF1, ICE1, R3HDM1, VPS45, VPS4A, RIMS3,
L3MBTL2, EIF4E1B, USP22, SLC26A10P, SH3GL2, ZNF620, SHISAL1, TUBGCP4, PET117, SCN8A, GNAZ, AMPH, SLC6A17, DIP2C, SMIM8, SLC6A7, SYNGR1, NECTIN2, INPP5A, GPRASP3, FNBP1, MECP2, SYT3, SNAPC2, SLITRK3,
GNB5, VPS26B, SCAMP5, TMEM151B, ALKBH6, MTMR9, SHE, MCRIP1, ZC3H12B, GABRA1, CPNE9, ZNF420, KAT14, TRAPPC2, SLC12A5, LINC01750, EPB41L4A, CLSTN1, RAB15, ADCY1, PPP2R5D, OPCML, DGCR5, MGRN1, RNF112
